# ZNF217 (zinc finger protein 217)

Organism: Homo sapiens
Source: ChEA3 tissue library, urinary
Content: genes co-expressed with the factor in samples of this tissue

Co-expressed genes (300):
NCOA3, RALGAPB, SGPL1, TC2N, ARFGEF2, ADAM10, AHR, CDH1, TMEM87B, SLC38A1, DENND4C, OSBPL2, ARFGEF3, MYCL, SLC38A2, SERINC5, PIK3C2B, ZMYND8, ZDHHC20, ELK4, EDEM1, ESRP1, ITCH, ETV6, SLC23A2,
ATP8B1, HAS3, SH3TC2, ZNF486, FER1L4, TRAK1, PARP4, NF1, NT5C2, DENND2D, BLCAP, TBX3, ARFGEF1, ZNF41, ACER2, IKZF2, NIPAL1, B3GNT3, DHRS2, SRC, CD46, BHLHE41, KLF5, RP11-507K12.1, INPP4B,
BNIP3P10, POF1B, ZNF600, PPARG, ZNF436, BRAF, ZNF91, CEMIP2, TANC2, LRRC1, KLF3, ZNF440, RP11-274B21.1, REL, RP5-1049G16.4, BICDL2, ATOSA, ZNF525, FOSL2, RAPH1, NPAS2, LY75, QSOX1, TBL1XR1, ZNF160,
INPP4A, VPS13C, ARHGAP32, FNDC3B, PTK2, RP11-488L18.4, SNX33, ZNF561, FBXO41, BCL6, MYOF, SLC11A2, CYP4Z2P, TMEM181, RNF213, RP11-420A21.1, USP31, SPG11, RNF149, CROT, RALGAPA2, ZNF799, N4BP1, MPZL2, TP53INP1,
DTX4, BNIP3P8, SPRED2, ANO6, PTBP3, FRYL, NIPAL4, SDR42E1, PTK6, TMEM154, ABCC3, TMEM165, FOXA1, ZNF823, GBP2, RFX7, ZNF700, PADI3, SAMD12, TET2, VSIG10, CYB5R2, TBC1D30, DDI2, KHNYN,
PTPRM, MAP3K5, ADNP, GFPT1, SPIDR, KDM5B, ZNF737, EHF, TATDN2P2, AAK1, B4GALT4, TNKS2, IL20RA, PPFIBP2, AC093162.5, F11R, SMAD3, GPD2, ZNF443, TPM3P9, VCPIP1, GCNT4, ZNF626, NIPAL2, RAB27B,
SIDT1, ERBB3, ZNF107, ZNF528, CD2AP, ZNF468, VIPR1, RP11-255H23.2, TET3, SH2D4A, SERINC3, TNFAIP2, NUFIP2, OXR1, ZNF75BP, RABGAP1L, GRHL2, DUSP16, ATP2C2, ZNF552, CTC-260E6.12, BAIAP2L1, ENTPD7, ACP6, RHOU,
BNIP3P39, ATP11B, ZNF28, TP63, ZNF682, ZNF808, ADGRF4, TNFRSF21, RP11-332O19.2, GNPTAB, MCTP2, ITSN2, MEAK7, CARD11, PLA2G2F, CMYA5, ARHGAP27, RPL37P1, SPTSSB, ZNF93, CTNND1, TCP11L2, RP11-393I2.2, PLXNB3, ACOX1,
RAB11FIP1, PSMD10P1, TRERF1, LYPD6B, MOCOS, FCHSD1, ZNF846, CCSER1, POGK, NPEPPS, NFAT5, LCOR, TMC7, CAB39L, CYP4F12, FAM174B, CRIPTOP5, GSDMB, PEX13, SMG1, ARAP2, ZNF321P, DGKH, RAB11FIP1P1, FAHD2P1,
BCAS1, KMT2C, DAPP1, GRHL3, ZNF586, AC006539.3, GABRE, VPS13D, NDUFS5P1, LDAF1, PSME4, NADSYN1, C1orf116, CCNG2, RP11-22C11.1, SMG1P1, RP13-104F24.1, RPL9P30, OMG, ESRP2, RYK, HIVEP2, HPGD, ADGRG6, STK24,
EFCAB14, ZMYM2, ATP2B4, ACOX3, CNKSR1, SPINK1, SLFN5, ADGB, LPP, SPOCD1, HSPE1P11, SCAF11, DNAJC3, BNIP3P24, FRY, EHBP1L1, ACOXL, ACAP2, USP34, ENTPD3, BTBD16, CYP4B1, ADAD1P2, CHD2, AGO4,
APOL4, KCNN4, SP1, RP11-927P21.5, RAB22A, ZNF292, ELF4, ANKMY1, FAT1, AC091492.2, BRWD3, ST3GAL5, VSIG2, RP11-56B16.1, ERCC6, BICRAL, SLC68A2P, RP13-104F24.3, AL590762.10, C3orf52, SLC2A10, SSH3, GOLGA3, TMC6, GMIP
